generalized dystonia
Homo sapiens, Harmonizome dataset DISEASES Text-mining Gene-Disease Association Evidence Scores

A dystonia that affects most or all of the body. (Human Disease Ontology, DOID_0050835)

Set type: disease
Association: gene-disease associations from automated text-mining of biomedical literature
Measurement: association by text-mining

Genes (95):
- CAMP (cathelicidin antimicrobial peptide)
- TOR1A (torsin family 1 member A)
- THAP1 (THAP domain containing 1)
- GCH1 (GTP cyclohydrolase 1)
- OMD (osteomodulin)
- HCAR1 (hydroxycarboxylic acid receptor 1)
- ATP1A3 (ATPase Na+/K+ transporting subunit alpha 3)
- AK1 (adenylate kinase 1)
- ASS1 (argininosuccinate synthase 1)
- PRKRA (protein activator of interferon induced protein kinase EIF2AK2)
- DBH (dopamine beta-hydroxylase)
- SGCE (sarcoglycan epsilon)
- TAF1L (TATA-box binding protein associated factor 1 like)
- HS1BP3 (HCLS1 binding protein 3)
- CAT (catalase)
- MECR (mitochondrial trans-2-enoyl-CoA reductase)
- PNKD (PNKD metallo-beta-lactamase domain containing)
- TSR2 (TSR2 ribosome maturation factor)
- PTS (6-pyruvoyltetrahydropterin synthase)
- SOD2 (superoxide dismutase 2)
- MYOM1 (myomesin 1)
- DRD5 (dopamine receptor D5)
- BCO1 (beta-carotene oxygenase 1)
- TAF1 (TATA-box binding protein associated factor 1)
- ZFYVE1 (zinc finger FYVE-type containing 1)
- LEO1 (LEO1 component of Paf1/RNA polymerase II complex)
- CDIP1 (cell death inducing p53 target 1)
- GNAL (G protein subunit alpha L)
- KEL (Kell metallo-endopeptidase (Kell blood group))
- GRIN3B (glutamate ionotropic receptor NMDA type subunit 3B)
- SON (SON DNA and RNA binding protein)
- TSR1 (TSR1 ribosome maturation factor)
- GRIN3A (glutamate ionotropic receptor NMDA type subunit 3A)
- HTR2C (5-hydroxytryptamine receptor 2C)
- PVALB (parvalbumin)
- DRD3 (dopamine receptor D3)
- NDUFV2 (NADH:ubiquinone oxidoreductase core subunit V2)
- GSN (gelsolin)
- RFXANK (regulatory factor X associated ankyrin containing protein)
- AFG3L2 (AFG3 like matrix AAA peptidase subunit 2)
- AADAT (aminoadipate aminotransferase)
- LMX1B (LIM homeobox transcription factor 1 beta)
- GRIN2B (glutamate ionotropic receptor NMDA type subunit 2B)
- GRIN1 (glutamate ionotropic receptor NMDA type subunit 1)
- CSF2RA (colony stimulating factor 2 receptor subunit alpha)
- KYAT1 (kynurenine aminotransferase 1)
- TH (tyrosine hydroxylase)
- SULT2B1 (sulfotransferase family 2B member 1)
- GSR (glutathione-disulfide reductase)
- GRIN2A (glutamate ionotropic receptor NMDA type subunit 2A)
- DYNLRB1 (dynein light chain roadblock-type 1)
- HM13 (histocompatibility minor 13)
- PPP1R1B (protein phosphatase 1 regulatory inhibitor subunit 1B)
- HTR1A (5-hydroxytryptamine receptor 1A)
- RGS2 (regulator of G protein signaling 2)
- MNT (MAX network transcriptional repressor)
- B4GALNT2 (beta-1,4-N-acetyl-galactosaminyltransferase 2 (SID blood group))
- HLA-DRB4 (major histocompatibility complex, class II, DR beta 4)
- CADM1 (cell adhesion molecule 1)
- ZNF77 (zinc finger protein 77)
- HLA-DRB5 (major histocompatibility complex, class II, DR beta 5)
- MRPL49 (mitochondrial ribosomal protein L49)
- BBS1 (Bardet-Biedl syndrome 1)
- PANK2 (pantothenate kinase 2)
- ACHE (acetylcholinesterase (Yt blood group))
- CP (ceruloplasmin)
- DAND5 (DAN domain BMP antagonist family member 5)
- CLCN1 (chloride voltage-gated channel 1)
- HTR2A (5-hydroxytryptamine receptor 2A)
- TOX (thymocyte selection associated high mobility group box)
- CALB2 (calbindin 2)
- VIM (vimentin)
- RDH11 (retinol dehydrogenase 11)
- MAOA (monoamine oxidase A)
- PER1 (period circadian regulator 1)
- CNR1 (cannabinoid receptor 1)
- SRCIN1 (SRC kinase signaling inhibitor 1)
- ANO1 (anoctamin 1)
- HTT (huntingtin)
- BDNF (brain derived neurotrophic factor)
- LAMB2 (laminin subunit beta 2)
- NKX2-1 (NK2 homeobox 1)
- SMUG1 (single-strand-selective monofunctional uracil-DNA glycosylase 1)
- MGP (matrix Gla protein)
- MAOB (monoamine oxidase B)
- COMT (catechol-O-methyltransferase)
- DRD4 (dopamine receptor D4)
- PER3 (period circadian regulator 3)
- NDUFS4 (NADH:ubiquinone oxidoreductase subunit S4)
- CHAT (choline O-acetyltransferase)
- LIG3 (DNA ligase 3)
- TIMM8A (translocase of inner mitochondrial membrane 8A)
- CRH (corticotropin releasing hormone)
- HSPG2 (heparan sulfate proteoglycan 2)
- NRG1 (neuregulin 1)
